nucleotide-excision repair factor 4 complex
Saccharomyces cerevisiae S288C, Gene Ontology annotations

One of several protein complexes involved in nucleotide-excision repair; possesses DNA damage recognition and DNA-dependent ATPase activities. In S. cerevisiae, it is composed of Rad7p and Rad16p.

Identifier: GO:0000113
Synonyms: NEF4 complex
Parent terms: is a nucleotide-excision repair complex
Aspect: cellular component
Evidence codes: IBA biological aspect of ancestor; IDA direct assay; IEA electronic annotation; IPI physical interaction

Genes annotated directly (4):
- ABF1 (DNA-binding protein ABF1): part of, IDA PMID:10601031; IPI PMID:10601031
- ELC1 (elongin C): part of, IDA PMID:15226437
- RAD16 (DNA repair protein RAD16): part of, IPI PMID:10601031; IDA PMID:9497356; IEA
- RAD7 (UV-damaged DNA-binding protein RAD7): part of, IPI PMID:10601031; IDA PMID:9497356; IBA
